Organism: Homo sapiens
Source: Human Phenotype Ontology gene annotations

Genes with this phenotype in their diseases (2):
- GYG1 (glycogenin 1): Glycogen storage disease with severe cardiomyopathy due to glycogenin deficiency (ORPHA:263297, frequent)
- GYS1 (glycogen synthase 1): glycogen storage disease due to muscle and heart glycogen synthase deficiency (OMIM:611556, 3/3); Glycogen storage disease due to muscle and heart glycogen synthase deficiency (ORPHA:137625, frequent)

Phenotype: Decreased muscle glycogen content
A decreased amount of glycogen in muscle tissue.
Identifier: HP:0012270
Parent terms: is a Abnormal muscle glycogen content
